autosomal recessive dyskeratosis congenita 2
Danio rerio, Alliance of Genome Resources disease annotations

A dyskeratosis congenita that has material basis in an autosomal recessive mutation of the NOLA2 gene on chromosome 5q35.3.

Identifier: DOID:0070017
Synonyms: DKCB2; NHP2-RELATED CONDITION
Parent terms: is a Autosomal Recessive Dyskeratosis Congenita
Evidence codes: IEA electronic annotation

Associated genes (1):
- nhp2 (NHP2 ribonucleoprotein homolog (yeast)): implicated via orthology, IEA based on NHP2 (Hsa)
